Organism: Xenopus tropicalis
Source: Gene Ontology annotations
Aspect: biological process
Evidence codes: IEA electronic annotation

Genes annotated directly (1):
- rnf207 (ring finger protein 207): acts upstream of or within, IEA

GO term: positive regulation of membrane repolarization during ventricular cardiac muscle cell action potential
Any process that activates or increases the frequency, rate or extent of membrane repolarization during ventricular cardiac muscle cell action potential.
Identifier: GO:1905026
Synonyms: up regulation of membrane repolarization during ventricular cardiac muscle cell action potential; up-regulation of membrane repolarization during ventricular cardiac muscle cell action potential; upregulation of membrane repolarization during ventricular cardiac muscle cell action potential
Parent terms: is a regulation of membrane repolarization during ventricular cardiac muscle cell action potential; is a positive regulation of membrane repolarization during cardiac muscle cell action potential
Regulates: positively regulates membrane repolarization during ventricular cardiac muscle cell action potential
